Proneural cell, Brain, Glioblastoma
Homo sapiens, CellMarker 2.0

Papers: Glioblastoma epigenome profiling identifies SOX10 as a master regulator of molecular tumour subtype. Nature communications 2020 (PMID 33339831)
Tissue: Brain
Condition: Glioblastoma

Marker genes (1):
- SOX2 (SRY-box transcription factor 2): experiment (PMID 33339831)
